COLONIC EPITHELIUM
Homo sapiens, Enrichr library TISSUES Curated 2025

Set type: genes or proteins expressed in a tissue or cell type
Resource: https://tissues.jensenlab.org/Search

Genes (9):
- CDC40 (cell division cycle 40)
- CLDN2 (claudin 2)
- FCGBP (Fc gamma binding protein)
- MAP3K10 (mitogen-activated protein kinase kinase kinase 10)
- MAP3K9 (mitogen-activated protein kinase kinase kinase 9)
- NFIB (nuclear factor I B)
- NOX1 (NADPH oxidase 1)
- TPM2 (tropomyosin 2)
- TRAPPC11 (trafficking protein particle complex subunit 11)
